Compounds and their targets, Probes & Drugs
Organism: Homo sapiens

BMS-812204: CNR1 (cellular pActivity 8.33)
PD044027: CNR1 (cellular pActivity 8.33); CNR2 (cellular pActivity 7.95)
PD093611: CNR1 (cellular pActivity 8.34)
PD088781: CNR1 (cellular pActivity 8.34); CNR2 (cellular pActivity 8.13)
PD091871: CNR1 (cellular pActivity 8.35)
PD091863: CNR1 (cellular pActivity 8.44)
PD243276: CNR1 (cellular pActivity 8.44)
PD091875: CNR1 (cellular pActivity 8.46)
PD091867: CNR1 (cellular pActivity 8.5)
PD091887: CNR1 (cellular pActivity 8.52)
PD091881: CNR1 (cellular pActivity 8.55)
PD121215: CNR1 (cellular pActivity 8.55)
PD243161: CNR1 (cellular pActivity 8.55)
PD243541: CNR1 (cellular pActivity 8.61)
JWH 398: CNR1 (cellular pActivity 8.64); CNR2 (cellular pActivity 8.55)
Sulfonylated piperazine derivative 4: CNR1 (cellular pActivity 8.65)
PD243691: CNR1 (cellular pActivity 8.65)
AB-CHMINACA: CNR1 (cellular pActivity 8.68)
PD019020: CNR1 (cellular pActivity 8.68)
AB-FUBINACA: CNR1 (cellular pActivity 8.68)
AB-PINACA: CNR1 (cellular pActivity 8.68)
PD090785: CNR1 (cellular pActivity 8.7)
PD093595: CNR1 (cellular pActivity 8.72)
PD090291: CNR1 (cellular pActivity 8.82)
PD091869: CNR1 (cellular pActivity 8.85)
Sulfonylated piperazine derivative 5: CNR1 (cellular pActivity 8.98)
PD174983: CNR1 (cellular pActivity 9.0)
PD168858: CNR1 (covalent; biochemical pActivity 8.89); CNR2 (covalent; biochemical pActivity 7.31)
GSK-364735: CNR1 (inhibitor); CNR2 (inhibitor)
PRAVADOLINE: CNR1 (inhibitor; biochemical pActivity 6.34); PTGDS (biochemical pActivity 5.46); CNR2 (biochemical pActivity 5.5)
TM39875: CNR1 (inverse agonist, antagonist; biochemical pActivity 7.8)
TM38837: CNR1 (inverse agonist, antagonist; biochemical pActivity 8.07); CNR2 (antagonist; biochemical pActivity 6.22)
MRI-1867: CNR1 (inverse agonist; biochemical pActivity 8.64; cellular pActivity 8.1)
Monlunabant: CNR1 (inverse agonist; biochemical pActivity 9.52)
PD133429: CNR1; CNR2
MAM2201: CNR2
AM2232: CNR2
PD133243: CNR2
Caryophyllene: CNR2 (agonist)
phenylacetylrinvanil: CNR2 (agonist; biochemical pActivity 6.52); TRPV1 (activator)
